Hordeum vulgare: curated Gene Ontology annotations
Source: UniProt-GOA
Evidence codes: EXP inferred from experiment; IDA direct assay; IEP expression pattern; IGI genetic interaction; IPI physical interaction; ISS sequence or structural similarity; NAS non-traceable author statement; TAS traceable author statement

(1->3)-beta-D-glucan catabolic process (biological process, GO:0006076)
- P15737 (Glucan endo-1,3-beta-glucosidase GII): involved in, IDA PMID:8514770

defense response (biological process, GO:0006952)
- ITR1 (Trypsin inhibitor CMe): involved in, IDA PMID:12650522

defense response to fungus (biological process, GO:0050832)
- P15737: involved in, IDA PMID:1899089

ferredoxin metabolic process (biological process, GO:0006124)
- P83522 (Ferredoxin): involved in, TAS PMID:1367267

green leaf volatile biosynthetic process (biological process, GO:0010597)
- LOX2.3 (Lipoxygenase 2.3, chloroplastic): involved in, TAS PMID:17005920

hematopoietic stem cell homeostasis (biological process, GO:0061484)
- P35266 (Large ribosomal subunit protein uL22z): acts upstream of or within, IGI with UniProtKB:Q14157 PMID:25185265

regulation of DNA-templated transcription (biological process, GO:0006355)
- BBR (Protein Barley B recombinant): involved in, IDA PMID:12795701

removal of superoxide radicals (biological process, GO:0019430)
- P45850 (Oxalate oxidase 1): involved in, IDA PMID:11062559

response to abscisic acid (biological process, GO:0009737)
- blt801 (Glycine-rich RNA-binding protein blt801): involved in, IDA PMID:8639753

response to cold (biological process, GO:0009409)
- blt801: involved in, IDA PMID:8639753

response to iron ion starvation (biological process, GO:1990641)
- DMAS1 (Deoxymugineic acid synthase 1): involved in, IEP PMID:16926158

response to iron(III) ion (biological process, GO:0010041)
- IDS3 (2'-deoxymugineic-acid 2'-dioxygenase): involved in, IDA PMID:11346963

response to jasmonic acid (biological process, GO:0009753)
- LOX2.1 (Lipoxygenase 2.1, chloroplastic): involved in, IDA PMID:9492266
- LOX2.3: involved in, TAS PMID:17005920

response to salicylic acid (biological process, GO:0009751)
- LOX2.3: involved in, TAS PMID:17005920

siderophore biosynthetic process (biological process, GO:0019290)
- DMAS1: involved in, IDA PMID:16667646; involved in, IDA PMID:16926158

2'-deoxymugineic-acid 2'-dioxygenase activity (molecular function, GO:0033760)
- IDS3: enables, IDA PMID:11346963

3''-deamino-3''-oxonicotianamine reductase activity (molecular function, GO:0033707)
- DMAS1: enables, IDA PMID:16667646; enables, IDA PMID:16926158

DNA binding (molecular function, GO:0003677)
- rbp1 (RRM domain-containing protein): enables, EXP PMID:25495582

DNA-binding transcription factor activity (molecular function, GO:0003700)
- BBR: enables, IDA PMID:12795701

FAD binding (molecular function, GO:0071949)
- P27969 (Nitrate reductase [NADH]): enables, ISS
- NAR-7 (Nitrate reductase [NAD(P)H]): enables, ISS
- P27967 (Nitrate reductase [NADH]): enables, ISS

GTPase activity (molecular function, GO:0003924)
- SRP54-1 (Signal recognition particle subunit SRP54 1): enables, ISS
- SRP54-3 (Signal recognition particle subunit SRP54 3): enables, ISS
- TUBA2 (Tubulin alpha-2 chain): enables, ISS
- TUBA3 (Tubulin alpha-3 chain): enables, ISS
- SRP54-2 (Signal recognition particle subunit SRP54 2): enables, ISS
- TUBA1 (Tubulin alpha-1 chain): enables, ISS

RNA binding (molecular function, GO:0003723)
- blt801: enables, IDA PMID:8639753

agmatine N4-coumaroyltransferase activity (molecular function, GO:0047634)
- ACT-1 (Agmatine coumaroyltransferase-1): enables, IDA PMID:12582168
- ACT-2 (Agmatine coumaroyltransferase-2): enables, ISS

alcohol dehydrogenase (NAD+) activity (molecular function, GO:0004022)
- ADH1 (Alcohol dehydrogenase 1): enables, ISS
- ADH2 (Alcohol dehydrogenase 2): enables, ISS
- ADH3 (Alcohol dehydrogenase 3): enables, ISS

alpha-1,4-glucosidase activity (molecular function, GO:0004558)
- Q43763 (Alpha-glucosidase): enables, ISS

alpha-amylase activity (molecular function, GO:0004556)
- AMY1.4 (Alpha-amylase type B isozyme): enables, ISS
- AMY1.2 (Alpha-amylase type B isozyme): enables, ISS
- AMY1.1 (Alpha-amylase type A isozyme): enables, EXP PMID:7901200; enables, EXP PMID:16030022; enables, EXP PMID:18588886
- AMY1.6 (Alpha-amylase type B isozyme): enables, ISS
- AMY1.3 (Alpha-amylase type B isozyme): enables, ISS
- AMY1.5 (Alpha-amylase type B isozyme): enables, ISS

alpha-amylase inhibitor activity (molecular function, GO:0015066)
- IAM1 (Alpha-amylase inhibitor BMAI-1): enables, IDA PMID:2785932

beta-galactosidase activity (molecular function, GO:0004565)
- P83252 (Beta-galactosidase): enables, ISS; enables, NAS PMID:11838543

electron transfer activity (molecular function, GO:0009055)
- P83522: enables, TAS PMID:1367267

ent-kaurenoic acid monooxygenase activity (molecular function, GO:0051777)
- KAO1 (Ent-kaurenoic acid oxidase 1): enables, EXP PMID:11172076

fructan beta-(2,1)-fructosidase activity (molecular function, GO:0033948)
- 1-FEH (Fructan 1-exohydrolase): enables, ISS

glucan endo-1,3-beta-D-glucosidase activity (molecular function, GO:0042973)
- P15737: enables, IDA PMID:8514770

homogentisate geranylgeranyltransferase activity (molecular function, GO:0010356)
- HGGT (Homogentisate geranylgeranyltransferase): enables, EXP PMID:21223386

hydrolase activity, acting on glycosyl bonds (molecular function, GO:0016798)
- P83252: enables, NAS PMID:11838543

identical protein binding (molecular function, GO:0042802)
- P45850: enables, IDA PMID:11062559
- BMY1 (Beta-amylase): enables, IPI with UniProtKB:P16098 PMID:22449963

inositol-3-phosphate synthase activity (molecular function, GO:0004512)
- O65195 (Inositol-3-phosphate synthase): enables, ISS

linoleate 13S-lipoxygenase activity (molecular function, GO:0016165)
- LOX2.1: enables, IDA PMID:9492266

manganese ion binding (molecular function, GO:0030145)
- P45850: enables, IDA PMID:11062559

methionine adenosyltransferase activity (molecular function, GO:0004478)
- SAM4 (S-adenosylmethionine synthase 4): enables, ISS
- SAM1 (S-adenosylmethionine synthase 1): enables, ISS
- SAM2 (S-adenosylmethionine synthase 2): enables, ISS
- SAM3 (S-adenosylmethionine synthase 3): enables, ISS

molybdenum ion binding (molecular function, GO:0030151)
- P27969: enables, ISS
- NAR-7: enables, ISS
- P27967: enables, ISS

nicotianamine:2-oxoglutarate transaminase activity (molecular function, GO:0033855)
- naat-A (Nicotianamine aminotransferase A): enables, IDA PMID:10557244
- naat-B (Nicotianamine aminotransferase B): enables, IDA PMID:10557244

oxalate oxidase activity (molecular function, GO:0050162)
- P45850: enables, EXP PMID:16291738; enables, IDA PMID:11062559

protein O-acetylglucosaminyltransferase activity (molecular function, GO:0097363)
- SPY (Probable UDP-N-acetylglucosamine--peptide N-acetylglucosaminyltransferase SPINDLY): enables, ISS

protein binding (molecular function, GO:0005515)
- Ica-2 (Chymotrypsin inhibitor 2): enables, IPI with UniProtKB:P00782 PMID:15504027
- PORA (Protochlorophyllide reductase A, chloroplastic): enables, IPI with UniProtKB:Q42850 PMID:18723681
- PORB (Protochlorophyllide reductase B, chloroplastic): enables, IPI with UniProtKB:P13653 PMID:18723681
- HSP90 (Histidine kinase/HSP90-like ATPase domain-containing protein): enables, IPI with UniProtKB:Q9SUR9 PMID:18818696

protein homodimerization activity (molecular function, GO:0042803)
- CPX (Oxygen-dependent coproporphyrinogen-III oxidase, chloroplastic): enables, ISS

serine-type endopeptidase inhibitor activity (molecular function, GO:0004867)
- ITR1: enables, IDA PMID:12650522

single-stranded DNA binding (molecular function, GO:0003697)
- blt801: enables, IDA PMID:8639753

superoxide dismutase activity (molecular function, GO:0004784)
- P45850: enables, IDA PMID:11062559

thioredoxin-dependent peroxiredoxin activity (molecular function, GO:0140824)
- BAS1 (2-Cys peroxiredoxin BAS1, chloroplastic): enables, ISS
- PER1 (1-Cys peroxiredoxin PER1): enables, ISS

zinc ion binding (molecular function, GO:0008270)
- ASR1 (Abcissic acid stress ripening): enables, IDA (has input ChEBI:35176) PMID:29138428; enables, EXP (has input ChEBI:35176) PMID:29138428

zinc ion sequestering activity (molecular function, GO:0140486)
- ASR1: enables, IDA PMID:29138428; enables, EXP PMID:29138428

Golgi apparatus (cellular component, GO:0005794)
- HVA22 (Protein HVA22): part of, IDA PMID:18583533

chloroplast (cellular component, GO:0009507)
- LOX2.3: located in, TAS PMID:17005920

cytoplasm (cellular component, GO:0005737)
- SRP54-1: located in, ISS
- SRP54-3: located in, ISS
- ADH1: located in, ISS
- ADH2: located in, ISS
- SRP54-2: located in, ISS
- PER1: located in, ISS
- ADH3: located in, ISS
- HB (Anaerobic nitrite reductase GLB1): located in, ISS

endoplasmic reticulum (cellular component, GO:0005783)
- SRP54-1: located in, ISS
- SRP54-3: located in, ISS
- HVA22: part of, IDA PMID:18583533
- SRP54-2: located in, ISS

endoplasmic reticulum membrane (cellular component, GO:0005789)
- KAO1: located in, ISS

extracellular region (cellular component, GO:0005576)
- THI1.1 (Alpha-hordothionin): located in, EXP PMID:11271488; located in, EXP PMID:6987216
- Q43763: located in, ISS

membrane (cellular component, GO:0016020)
- HINB-2 (Hordoindoline-B2): located in, ISS
- HINA (Hordoindoline-A): located in, ISS
- HINB-1 (Hordoindoline-B1): located in, ISS

nucleus (cellular component, GO:0005634)
- O65195: located in, ISS
- BBR: located in, IDA PMID:12795701
- WRKY46 (WRKY transcription factor SUSIBA2): located in, EXP PMID:12953112
- PER1: located in, EXP PMID:10417721
- HB: located in, ISS

plasma membrane (cellular component, GO:0005886)
- HvYS1 (Iron-phytosiderophore transporter): part of, IDA PMID:16640594

superoxide dismutase complex (cellular component, GO:1902693)
- P45850: part of, IDA PMID:11062559
